GO term: GDP-L-fucose salvage
Species: Homo sapiens
Database: Gene Ontology annotations
Description: The formation of GDP-L-fucose from L-fucose, without de novo synthesis. L-fucose is phosphorylated by fucokinase and then converted by fucose-1-phosphate guanylyltransferase (EC:2.7.7.30).
Identifier: GO:0042352
Synonyms: GDP-L-fucose biosynthesis, salvage pathway; GDP-L-fucose biosynthetic process, salvage pathway
Parent terms: is a GDP-L-fucose biosynthetic process; is a metabolic compound salvage
Aspect: biological process
Evidence codes: IBA biological aspect of ancestor; IEA electronic annotation; IMP mutant phenotype

Genes annotated directly (4):
- FCSK (fucose kinase): involved in, IMP PMID:30503518; IBA; IEA
- FPGT (fucose-1-phosphate guanylyltransferase): involved in, IBA
- FUOM (fucose mutarotase): involved in, IEA
- SLC35C1 (solute carrier family 35 member C1): involved in, IEA
